Organism: Saccharomyces cerevisiae S288C
Source: Gene Ontology annotations
Aspect: molecular function
Evidence codes: IBA biological aspect of ancestor; IDA direct assay; IEA electronic annotation; IMP mutant phenotype; RCA reviewed computational analysis

Genes annotated directly (3):
- GPM1: enables, IDA PMID:1386023; IMP PMID:3033435; IEA; IBA; 3 more
- GPM3: enables, IEA; IBA
- GPM2: enables, IEA; IBA

GO term: phosphoglycerate mutase activity
Catalysis of the reaction: (2R)-2-phosphoglycerate = (2R)-3-phosphoglycerate.
Identifier: GO:0004619
Synonyms: PGM
Parent terms: is a intramolecular phosphotransferase activity
